Gene set: Rab guanyl-nucleotide exchange factor activity (GO:0017112)
Species: Caenorhabditis elegans
Database: WormEnrichr library GO Molecular Function 2018
Set type: genes annotated to a Gene Ontology molecular function

Genes (10):
- aex-3 (MAP kinase-activating death domain protein)
- F53H1.3 (UDENN domain-containing protein)
- M01F1.9 (Arrestin_N domain-containing protein)
- R06F6.8 (Guanine nucleotide exchange factor subunit R06F6.8)
- rbg-2 (Rab3 GTPase-activating protein regulatory subunit)
- rme-4 (UDENN domain-containing protein)
- trpp-1 (Trafficking protein particle complex subunit)
- trpp-3 (Trafficking protein particle complex subunit 3 homolog)
- trpp-4 (Trafficking protein particle complex subunit)
- trpp-5 (Trafficking protein particle complex subunit 5)
